GO Molecular Function Annotations 2015
Organism: Homo sapiens
Source: Harmonizome

ICMT, LCMT1, PCMT1, PCMTD1, PCMTD2 (carboxyl-o-methyltransferase activity; Catalysis of the transfer of a methyl group to the carboxyl group of an acceptor molecule to form a methyl ester. (Gene Ontology, GO_0010340))
PRPS1, PRPS1L1, PRPS2, PRPSAP1, PRPSAP2, TPK1 (diphosphotransferase activity; Catalysis of the transfer of a diphosphate group from one compound (donor) to a another (acceptor). (Gene Ontology, GO_0016778))
MTHFD1, MTHFD1L, MTHFD2, MTHFD2L (methenyltetrahydrofolate cyclohydrolase activity; Catalysis of the reaction: 5,10-methenyltetrahydrofolate + H2O = 10-formyltetrahydrofolate. (Gene Ontology, GO_0004477))
ICMT, LCMT1, PCMT1, PCMTD1, PCMTD2 (protein carboxyl o-methyltransferase activity; Catalysis of the transfer of a methyl group to a carboxyl group on a protein. (Gene Ontology, GO_0051998))
SLC4A10, SLC4A4, SLC4A5, SLC4A7, SLC4A8, SLC4A9 (sodium:bicarbonate symporter activity; Catalysis of the transfer of a solute or solutes from one side of a membrane to the other according to the reaction: Na+(out) + HCO3-(out) = Na+(in) + HCO3-(in). (Gene Ontology, GO_0008510))
CSGALNACT1 (peptidoglycan glycosyltransferase activity; Catalysis of the reaction: [GlcNAc-(1,4)-Mur2Ac(oyl-L-Ala-gamma-D-Glu-L-Lys-D-Ala-D-Ala)](n)-diphosphoundecaprenol + GlcNAc-(1,4)-Mur2Ac(oyl-L-Ala-gamma-D-Glu-L-Lys-D-Ala-D-Ala)-diphosphoundecaprenol = [GlcNAc-(1,4)-Mur2Ac(oyl-L-Ala-gamma-D-Glu-L-Lys-D-Ala-D-Ala)](n+1)-diphosphoundecaprenol + undecaprenyl diphosphate. (Gene Ontology, GO_0008955))
